Organism: Rattus norvegicus
Source: Gene Ontology annotations
Aspect: biological process
Evidence codes: ISO sequence orthology

Genes annotated directly: acts upstream of or within, ISO (4):
Sox9, Sox8, Gcm1, Tal1

GO term: astrocyte fate commitment
The commitment of a cells to a specific astrocyte fate and its restriction to develop only into an astrocyte.
Identifier: GO:0060018
Parent terms: is a glial cell fate commitment; part of astrocyte differentiation
